Disease: hereditary spastic paraplegia 86
Species: Rattus norvegicus
Database: Alliance of Genome Resources disease annotations
Description: A hereditary spastic paraplegia characterized by early childhood onset of global developmental delay and early-onset progressive spasticity mainly affecting the lower limbs but also affecting the upper lmbs that has material basis in homozygous or compound heterozygous mutation in the ABHD16A gene on chromosome 6p21.33.
Identifier: DOID:0112342
Synonyms: spastic paraplegia 86 autosomal recessive; SPG86
Parent terms: is a autosomal recessive disease; is a hereditary spastic paraplegia
Evidence codes: IEA electronic annotation

Associated genes (1):
- Abhd16a (abhydrolase domain containing 16A, phospholipase): implicated via orthology, IEA based on ABHD16A (Hsa)
